CADM3-AS1
Homo sapiens, Enrichr library lncHUB lncRNA Co-Expression

Set type: genes whose expression correlates most with the named gene across public RNA-seq samples
Resource: https://amp.pharm.mssm.edu/lnchub/

Genes (100):
APBA2, KCNC1, RTN3, CNRIP1, PCDHGA8, NIM1K, SCN2B, DNAJC18, TMEM151B, PNMA8C, NRXN2, PHYHIP, KIF3C, CAMKV, FEZ1, GPM6A, CYP46A1, PRRT2, PCDHGA3, ELMOD1, FAM131B, CHN1, HPCAL4, NRSN1, SCAMP5,
KCNJ9, PCDHGB4, SYN1, VAMP2, ASTN1, KIF1A, BEND6, CLIP3, SNAP25, CNTNAP1, FAM219A, NOVA2, FMN2, CACNG7, BSN, RTN1, NCAM1, SLC9A6, KIAA0513, SH3GL2, NCDN, SEPTIN3, JPH3, SYN2, GRIA1,
TMEM59L, MYT1L, PCDHGB5, DNM3, GRIN1, STMN4, GDI1, MAP1A, ATL1, MAP1B, PIANP, CTNND2, CACNG8, SCN2A, STX1B, VXN, B3GAT1, CADM3, BRSK1, SLC17A7, DPYSL2, APBB1, GNAO1, SNAP91, PDZD4,
DNAJC6, RAB6B, DLG4, PTPN5, LSAMP, NPTXR, ERC2, SV2A, NAP1L3, ADGRB3, MAP2, SLC1A2, NRXN1, SNCB, GPM6B, SYT11, KCNB1, PNMA2, KIF5C, UNC13A, PPP2R2B, CELF5, ATP6V1G2, CNKSR2, TMOD2
